# Slc41a3

Organism: Mus musculus
Source: miEAA, miRTarBase mature

microRNAs (11):
mmu-miR-1b-5p, mmu-miR-466c-3p, mmu-miR-466i-3p, mmu-miR-466o-3p, mmu-miR-362-3p, mmu-miR-1956, mmu-miR-466b-3p, mmu-miR-3082-5p, mmu-miR-466p-3p, mmu-miR-329-3p, mmu-miR-466m-3p
